# hsa-miR-4661-3p

Organism: Homo sapiens
Source: Harmonizome dataset TargetScan Predicted Conserved microRNA Targets
Set type: microRNA
Association: target gene-microRNA associations predicted using conserved miRNA seed sequences
Measurement: association by computational motif search

Genes (99):
ZBTB38, BMPER, PHF8, ENOX2, XPR1, LYVE1, HOMEZ, COL5A3, KIAA1549L, STIM1, GMEB2, LSM12, HOXD11, POU2F1, EEA1, CHURC1, SENP3, RAB1B, PJA2, ZKSCAN1, CUX2, PA2G4, FBXO21, DTD1, PPP1R3B,
PKIA, ERBB4, TMEM233, TAF9B, STON1, PRKAB2, HECTD4, SRGAP3, CD40LG, MED19, DAZAP2, RCHY1, KDM5C, ANKFY1, RFFL, PRTG, MLEC, OSBPL6, EPHA8, FXR1, COPZ1, TMEM127, SCD, GRIN2B, EPC2,
STAT2, SP7, PDE3B, UBE2K, CPLX2, CYTH2, SLC25A1, GATA2, VPS25, NAB2, RNF169, ZBTB46, NDP, MAB21L3, SAR1A, LPP, DNAJB12, RETREG3, STAT6, SERINC5, PAPPA, EPAS1, SYT1, DHX35, CBL,
SNHG28, TM9SF3, MAN1B1, PPP1CA, IFFO2, POU2F2, ZDHHC15, TNPO1, GLG1, TGIF2, AREL1, SAMTOR, TRIM13, SORBS1, ZNF385A, NAV1, MLH3, HIF1AN, ATF7, CALU, ENAH, MIDEAS, MEX3A, C22orf46P

Link: http://www.targetscan.org/cgi-bin/targetscan/vert_70/targetscan.cgi?mirg=hsa-miR-4661-3p
